Organism: Homo sapiens
Source: ChEA3 tissue library, muscle
Content: genes co-expressed with the factor in samples of this tissue

Co-expressed genes (300):
KRT15, FOXN1, KRT5, SCEL, EDAR, TRIM29, KRT1, KRT4, KRT13, KRTDAP, GRHL3, MUC15, S100A14, DCT, KRT10, DSG1, A2ML1, IVL, SACK1C, IGFL1, HS3ST6, EVPL, DSC1, CCL19, NKD1,
MPPED1, TMEM132C, PGLYRP4, COL17A1, CERS3, SPRR3, LYPD3, TFAP2B, SOX21, ELF5, TIMD4, WIF1, PRG3, DUOXA1, NPS, ASCL4, NT5C3AP1, BDP1P, PTCH1, AC073109.2, VWA2, GRHL2, RP11-497J7.2, RP3-369A17.6, SOSTDC1,
CTD-2105E13.6, DSG3, GPR34, FHDC1, SYN3, TYROBP, MPO, AC008074.1, GAL3ST1, SERPINB5, GJB6, NECTIN4, PRRG2, HLA-DOB, MYO3A, ZAP70, LEF1, LIX1L, AADACL2, LGALS7B, RP11-15K19.2, ESRP1, YBX3, RASAL3, SEMA6A,
AC002985.3, CAPN14, CAPNS2, RPH3A, ROBO2, UPK1B, ARPC4-TTLL3, HCST, COL20A1, ELL3, TRBV21-1, LAMB4, ZP4, DSC3, DTX2P1, RP11-468E2.4, FAT2, SLC6A13, FOLR2, CDH1, BRME1, EMILIN3, ACP5, CCL21, MED12,
BCL11A, ADAM22, NRXN1, PIWIL4, RP11-793H13.10, FNDC1, LINC02914, ZFP91-CNTF, CHURC1-FNTB, ABCA12, CYP2T1P, FBN3, PTPRZ1, TMEM26, PLP1, SLITRK6, CXCL13, HAVCR2, IFT122, CNTRL, GAS7, CLDN8, FYB1, NFKBID, IRF6,
AURKC, PDS5B, NBEAL2, AC104389.2, FCN3, ZNF750, NOSTRIN, CNTNAP4, OR4P1P, MAP1LC3C, SLC29A4, COL27A1, ZHX1-C8orf76, THSD7A, NYNRIN, C1orf116, NPAS3, TERF2, DCHS2, VPREB1, ZNF852, NOS2, SPP1, MBNL3, RNF43,
RP11-1267H10.3, RPL17P35, IRF8, EFS, MS4A1, ZNF334, CSRNP3, LRATD1, COL6A6, LRRC55, CRYBG2, CBLC, RP11-459D22.1, ELMO1, RHOV, GRIA4, GARNL3, TBC1D10C, PLAGL1, ST14, GLI3, KANK4, GGTA1P, IQGAP2, OGN,
GLCCI1, CTPS2, TP53AIP1, IGHVIII-13-1, VN1R9P, PMF1-BGLAP, TRPM1, INPP5D, CAST, EPB42, WNT7B, RALGDS, ARSF, ZNF831, ZNRF3, RP11-1030E3.2, MTND2P39, HERPUD2, ZFP2, LPAR5, KCTD12, ITM2A, LOC102724594, OR2AH1P, NOTCH1,
HIF3A, MYO5B, DEPDC5, RP11-483E23.9, PAN3, GRIA2, ARHGAP28, RP11-736K12.1, OR8H3, OLFM3, OR5F2P, NRGN, ESRP2, GALNT3, ZNF74, RP11-1396O13.15, PABPC4L, OR8I1P, KRTAP9-3, TIA1, KIF21B, PRLR, ZNF711, RAB25, GREP1,
IKZF1, OR9G4, INAVA, PEG10, N4BP2, RPL5P2, CD34, SLCO2A1, IGKV7-3, IGHV1-67, CTD-2014N11.3, GATA3, ATP13A4, GRHL1, IGHV3-60, NET1, CTB-118P15.3, MTMR14, FGF19, SLITRK2, CAMK4, SHISA6, PEX11G, RP11-762I7.5, CCDC88C,
CABS1, POU2F3, LIPK, DASS-23B5.2, MTND6P8, ZNF143, KHK, SAFB, CAPN6, RP11-814M22.2, EDARADD, RPS3AP17, KRT17, S100A9, KCNH8, PSD4, FGFR3, IGHJ2P, CD28, ZNF536, PRND, RASGEF1B, OR10X1, KRT78, OR2N1P,
WNT3, AC106901.1, GABRQ, MBTD1, PXYLP1, APCDD1, SPTSSB, MERTK, ZNF704, AC073987.2, NRK, ARID1A, ARMCX4, EXOC3L2, MTND6P14, GPR149, MAP3K1, SPTBN2, TRBV16, LLNLF-191E4.2, TACSTD2, PUM1, HNRNPDLP1, RP11-390C19.1, IGHD3-9

Transcription factor: BCL11B (BCL11 transcription factor B)
